GO term: zeaxanthin biosynthetic process
Species: Danio rerio
Database: Gene Ontology annotations
Description: The chemical reactions and pathways resulting in the formation of zeaxanthin.
Identifier: GO:1901827
Synonyms: zeaxanthin anabolism; zeaxanthin biosynthesis; zeaxanthin formation; zeaxanthin synthesis
Parent terms: is a xanthophyll biosynthetic process
Aspect: biological process
Evidence codes: IBA biological aspect of ancestor

Genes annotated directly (3):
- rpe65a (retinoid isomerohydrolase RPE65 a): involved in, IBA
- rpe65b (retinoid isomerohydrolase RPE65 b): involved in, IBA
- rpe65c (retinoid isomerohydrolase RPE65 c): involved in, IBA
